# negative regulation of osteoblast proliferation

Organism: Homo sapiens
Source: miEAA, miRPathDB GO Biological process mature

microRNAs (6):
- hsa-miR-143-3p
- hsa-miR-15b-5p
- hsa-miR-18a-5p
- hsa-miR-206
- hsa-miR-27a-5p
- hsa-miR-708-5p
